response to cytokine
Macaca mulatta, Gene Ontology annotations

Any process that results in a change in state or activity of a cell or an organism (in terms of movement, secretion, enzyme production, gene expression, etc.) as a result of a cytokine stimulus.

Identifier: GO:0034097
Synonyms: response to cytokine stimulus
Parent terms: is a response to peptide
Child terms with annotated genes: response to type I interferon (43); response to type II interferon (50); response to type III interferon (4); response to tumor necrosis factor (107); response to interferon-alpha (18); response to interferon-beta (25); response to interleukin-13 (9); response to macrophage colony-stimulating factor (6); response to interleukin-3 (5); response to erythropoietin (7); response to stem cell factor (2); response to interleukin-1 (54); response to interleukin-2 (9); response to interleukin-4 (13); response to interleukin-12 (10); response to interleukin-15 (11); response to interleukin-18 (7); response to interleukin-6 (21); response to interleukin-9 (9); response to interleukin-11 (1); cellular response to cytokine stimulus (450); response to granulocyte macrophage colony-stimulating factor (8); response to interleukin-17 (21); response to interleukin-8 (7); response to interleukin-7 (8); response to leukemia inhibitory factor (2); response to chemokine (85)
Aspect: biological process
Further genes annotated only to more specific terms: 476
Evidence codes: IBA biological aspect of ancestor; IEA electronic annotation

Genes annotated directly (1):
- MAPKAPK2 (MAPK activated protein kinase 2): involved in, IBA; IEA

Genes annotated directly: involved in, IBA (11):
REL, RELA, RELB, SELE, SELL, SELP, SERPINA3, TIMP1, TIMP2, TIMP3, TIMP4

Genes annotated directly: involved in, IEA (19):
OSMR, IL6R, MAPKAPK3, SERPINA9, TMEM102, ALDH1A2, PML, LOC701220, TRAF3IP2, CXCL16, SRF, LIFR, NXPE3, CD274, COL3A1, IL6ST, IKBKE, ITIH4, IL12RB2
